Organism: Rattus norvegicus
Source: Gene Ontology annotations
Aspect: biological process
Evidence codes: ISO sequence orthology

Genes annotated directly (2):
- Gata6 (GATA binding protein 6): acts upstream of or within, ISO
- Sox17 (SRY-box transcription factor 17): acts upstream of or within, ISO

GO term: endodermal cell fate determination
The cell fate determination process in which a cell becomes capable of differentiating autonomously into an endoderm cell regardless of its environment; upon determination, the cell fate cannot be reversed.
Identifier: GO:0007493
Synonyms: endoderm cell fate determination
Parent terms: is a cell fate determination; part of endodermal cell fate commitment
